Compounds and their targets, Probes & Drugs
Organism: Homo sapiens

Dmt-Pro-Dmt-Phe-NH2: OPRK1 (biochemical pActivity 6.0); OPRM1 (biochemical pActivity 9.38); OPRD1 (biochemical pActivity 7.07)
ML138: OPRK1 (biochemical pActivity 6.06; cellular pActivity 6.06)
PD133140: OPRK1 (biochemical pActivity 6.12)
JNJ-65355394: OPRK1 (biochemical pActivity 6.12); OGA (inhibitor; biochemical pActivity 9.04; cellular pActivity 8.65)
PD243756: OPRK1 (biochemical pActivity 6.1; cellular pActivity 4.6); OPRM1 (biochemical pActivity 6.6; cellular pActivity 4.7); GHSR (cellular pActivity 9.38)
PD091829: OPRK1 (biochemical pActivity 6.23); OPRD1 (biochemical pActivity 6.62); OPRM1 (biochemical pActivity 7.64)
PD092518: OPRK1 (biochemical pActivity 6.24); OPRD1 (biochemical pActivity 5.82); OPRM1 (biochemical pActivity 9.3)
PD180432: OPRK1 (biochemical pActivity 6.26)
OXYMORPHINDOLE: OPRK1 (biochemical pActivity 6.29; cellular pActivity 6.4); OPRM1 (biochemical pActivity 6.98; cellular pActivity 6.44); OPRD1 (biochemical pActivity 9.15; cellular pActivity 8.89)
ML138 Analog: OPRK1 (biochemical pActivity 6.36)
MR-1526: OPRK1 (biochemical pActivity 6.4)
BAY_4900: OPRK1 (biochemical pActivity 6.41); ROCK2 (biochemical pActivity 4.75)
GSK1059865: OPRK1 (biochemical pActivity 6.5); HCRTR2 (cellular pActivity 7.2); HCRTR1 (cellular pActivity 8.7)
Dhp-c[D-Cys-Gly-Phe(pNO2)-D-Cys]NH2: OPRK1 (biochemical pActivity 6.52); OPRD1 (biochemical pActivity 7.94); OPRM1 (biochemical pActivity 8.32)
ML139 Analog: OPRK1 (biochemical pActivity 6.6)
ML139 Analog: OPRK1 (biochemical pActivity 6.6); AMPC (biochemical pActivity 5.65)
PD092498: OPRK1 (biochemical pActivity 6.6); OPRM1 (biochemical pActivity 8.87); OPRD1 (biochemical pActivity 7.66)
ML139 Analog: OPRK1 (biochemical pActivity 6.66)
PD180768: OPRK1 (biochemical pActivity 6.68)
ML139 Analog: OPRK1 (biochemical pActivity 6.69)
OXYMORPHONE SEMICARBAZONE HYDROCHLORIDE: OPRK1 (biochemical pActivity 6.75); OPRD1 (biochemical pActivity 7.16); OPRM1 (biochemical pActivity 7.84)
PD180430: OPRK1 (biochemical pActivity 6.82; cellular pActivity 6.91)
ML350 Analog: OPRK1 (biochemical pActivity 6.88; cellular pActivity 6.88)
PD182315: OPRK1 (biochemical pActivity 6.9); OPRD1 (biochemical pActivity 7.09; cellular pActivity 5.83)
ML350 Analog: OPRK1 (biochemical pActivity 6.92; cellular pActivity 6.92)
ML350 Analog: OPRK1 (biochemical pActivity 6.96; cellular pActivity 6.96)
ML350: OPRK1 (biochemical pActivity 6.98; cellular pActivity 6.98)
PD241820: OPRK1 (biochemical pActivity 6.99); OPRM1 (biochemical pActivity 5.52)
PD093188: OPRK1 (biochemical pActivity 7.1); OPRM1 (biochemical pActivity 6.64)
ML 190: OPRK1 (biochemical pActivity 7.11; cellular pActivity 6.92)
PD188668: OPRK1 (biochemical pActivity 7.13); OPRD1 (biochemical pActivity 9.06); OPRM1 (biochemical pActivity 8.58)
R-30490: OPRK1 (biochemical pActivity 7.2); OPRD1 (biochemical pActivity 7.64); OPRM1 (biochemical pActivity 10.05)
PD180732: OPRK1 (biochemical pActivity 7.26; cellular pActivity 6.54)
PD135905: OPRK1 (biochemical pActivity 7.32); OPRM1 (covalent; biochemical pActivity 8.66); OPRD1 (biochemical pActivity 8.14)
MCL-457: OPRK1 (biochemical pActivity 7.33); OPRM1 (biochemical pActivity 6.8)
PD091839: OPRK1 (biochemical pActivity 7.34); OPRM1 (biochemical pActivity 8.68); OPRD1 (biochemical pActivity 7.93)
H-Tyr-c[D-Cys-Gly-Phe-D-Cys]NH2: OPRK1 (biochemical pActivity 7.35); OPRM1 (biochemical pActivity 9.07); OPRD1 (biochemical pActivity 9.17)
N,N-diallyl[D-Pro-10]Dyn A-(1-11): OPRK1 (biochemical pActivity 7.43); OPRM1 (biochemical pActivity 7.5); OPRD1 (biochemical pActivity 6.83)
RTI-5989-23: OPRK1 (biochemical pActivity 7.45); OPRM1 (biochemical pActivity 8.95); OPRD1 (biochemical pActivity 7.88)
PD093710: OPRK1 (biochemical pActivity 7.6)
